# transcription initiation at RNA polymerase III promoter

Organism: Schizosaccharomyces pombe
Source: Gene Ontology annotations
Aspect: biological process
Evidence codes: IBA biological aspect of ancestor; IDA direct assay; IEA electronic annotation; IGI genetic interaction; IMP mutant phenotype; ISO sequence orthology; NAS non-traceable author statement

A transcription initiation process that takes place at a RNA polymerase III gene promoter. Transfer RNAs (tRNA) genes, as well as some other non-coding RNAs, are transcribed by RNA polymerase III.

Genes annotated directly (26):
- brf1 (transcription factor TFIIIB subunit Brf1): involved in, IMP PMID:12682361; IEA
- rpb10 (DNA-directed RNA polymerase subunit Rpb10): involved in, NAS PMID:16877568
- rpb5 (DNA-directed RNA polymerase subunit Rpb5): involved in, NAS PMID:16877568
- rpb6 (DNA-directed RNA polymerase subunit Rpb6): involved in, NAS PMID:16877568
- rpb8 (DNA-directed RNA polymerase subunit Rpb8): involved in, NAS PMID:16877568
- rpc1 (DNA-directed RNA polymerase III complex large subunit Rpc1): involved in, NAS PMID:16877568
- rpc10 (DNA-directed RNA polymerase subunit Rpc10): involved in, NAS PMID:16877568
- rpc11 (DNA-directed RNA polymerase III core subunit Rpc11): involved in, NAS PMID:16877568
- rpc17 (DNA-directed RNA polymerase III subunit Rpc17): involved in, IGI with SGD:S000003548 PMID:16877568; NAS PMID:16877568; IEA; IBA
- rpc19 (DNA-directed RNA polymerase I and III subunit Rpc19): involved in, NAS PMID:16877568
- rpc2 (DNA-directed RNA polymerase III core subunit Rpc2): involved in, NAS PMID:16877568
- rpc25 (DNA-directed RNA polymerase III subunit Rpc25): involved in, NAS PMID:16877568; IBA
- rpc31 (DNA-directed RNA polymerase III subunit Rpc31): involved in, NAS PMID:16877568
- rpc34 (DNA-directed RNA polymerase III complex subunit Rpc34): involved in, NAS PMID:16877568; IEA
- rpc37 (DNA-directed RNA polymerase III complex subunit Rpc37): involved in, NAS PMID:16877568
- rpc40 (DNA-directed RNA polymerase I and III subunit Rpc40): involved in, NAS PMID:16877568
- rpc53 (DNA-directed RNA polymerase III complex subunit Rpc53): involved in, NAS PMID:16877568
- rpc82 (DNA-directed RNA polymerase III complex subunit Rpc82): involved in, NAS PMID:16877568
- sfc1 (transcription factor TFIIIC subunit Sfc1): involved in, IDA PMID:10906331; IEA; IBA
- sfc2 (transcription factor TFIIIA): involved in, IDA PMID:12087160; IDA PMID:12888341
- sfc3 (transcription factor TFIIIC subunit Sfc3): involved in, IDA PMID:10906331; IEA; IBA
- sfc4 (transcription factor TFIIIC subunit Sfc4): involved in, IDA PMID:10906331; IBA
- sfc6 (transcription factor TFIIIC subunit Sfc6): involved in, IDA PMID:10906331; IBA
- sfc7 (TFIIIC subunit Sfc7): involved in, ISO
- sfc9 (transcription factor TFIIIC complex subunit Sfc9): involved in, IEA
- tbp1 (TATA-binding protein): involved in, ISO

Complexes and other annotated entities (1):
- DNA-directed RNA polymerase III complex: involved in, NAS PMID:16877568

Further genes annotated to more specific terms (1):
bdp1

Identifier: GO:0006384
Synonyms: transcription initiation from Pol III promoter; transcription initiation from RNA polymerase III promoter
Parent terms: is a DNA-templated transcription initiation; part of transcription by RNA polymerase III
Child terms with annotated genes: RNA polymerase III preinitiation complex assembly (3)
